chr13
Homo sapiens, Enrichr library Chromosome Location hg19

Set type: genes lying in a chromosome band
Resource: http://hgdownload.cse.ucsc.edu/downloads.html

Genes (613):
ABCC4, ABHD13, ACOD1, ADPRHL1, AKAP11, ALG11, ALG5, ALOX5AP, AMER2, ANKRD10, ANKRD20A19P, ANKRD20A9P, ANKRD26P3, ARGLU1, ARGLU1-DT, ARHGEF7, ARHGEF7-AS1, ARHGEF7-AS2, ARL11, ATP11A, ATP11A-AS1, ATP11AUN, ATP12A, ATP4B, ATP5F1EP2,
ATP7B, ATP8A2, ATXN8OS, B3GLCT, BASP1P1, BIVM, BIVM-ERCC5, BORA, BRCA2, BTF3P11, C13orf42, C1QTNF9, C1QTNF9B, CAB39L, CARS2, CBY2, CCDC122, CCDC169, CCDC169-SOHLH2, CCDC70, CCNA1, CDADC1, CDC16, CDK8, CDX2,
CHAMP1, CKAP2, CLDN10, CLDN10-AS1, CLN5, CLYBL, CLYBL-AS1, CLYBL-AS2, CNMD, COG3, COG6, COL4A1, COL4A2, COL4A2-AS1, COL4A2-AS2, COMMD6, CPAP, CPB2, CPB2-AS1, CRYL1, CSNK1A1L, CTAGE10P, CTAGE11P, CUL4A, CYSLTR2,
DACH1, DAOA, DAOA-AS1, DCLK1, DCT, DCUN1D2, DGKH, DHRS12, DIAPH3, DIAPH3-AS1, DIAPH3-AS2, DIS3, DLEU1, DLEU1-AS1, DLEU2, DLEU7, DLEU7-AS1, DNAJC15, DNAJC3, DNAJC3-DT, DOCK9, DOCK9-AS1, DOCK9-DT, DZIP1, EBPL,
EDNRB, EDNRB-AS1, EEF1AKMT1, EEF1DP3, EFNB2, ELF1, ENOX1, ENOX1-AS2, EPSTI1, ERCC5, ERICH6B, ESD, EXOSC8, F10, F10-AS1, F7, FAM124A, FAM216B, FARP1, FBXL3, FGF14, FGF14-AS1, FGF14-AS2, FGF14-IT1, FGF9,
FKSG29, FLT1, FLT3, FNDC3A, FOXO1, FREM2, FRY, FRY-AS1, GAS6, GAS6-AS1, GAS6-DT, GGACT, GJA3, GJB2, GJB6, GPALPP1, GPC5, GPC5-AS1, GPC5-AS2, GPC6, GPC6-AS1, GPC6-AS2, GPR12, GPR18, GPR180,
GPR183, GRK1, GRK6P1, GRTP1, GRTP1-AS1, GSX1, GTF2F2, GTF3A, GUCY1B2, HMGB1, HNRNPA1L2, HS6ST3, HSPH1, HTR2A, HTR2A-AS1, IFT88, IL17D, ING1, INTS6, INTS6-AS1, IPO5, IRS2, ITGBL1, ITM2B, KATNAL1,
KBTBD6, KBTBD7, KCNRG, KCTD12, KCTD4, KL, KLF12, KLF5, KLHL1, KPNA3, LACC1, LAMP1, LATS2, LCP1, LHFPL6, LIG4, LINC00297, LINC00327, LINC00330, LINC00331, LINC00332, LINC00333, LINC00343, LINC00347, LINC00348,
LINC00351, LINC00353, LINC00354, LINC00355, LINC00358, LINC00359, LINC00363, LINC00364, LINC00365, LINC00366, LINC00367, LINC00368, LINC00374, LINC00375, LINC00376, LINC00377, LINC00378, LINC00379, LINC00380, LINC00381, LINC00382, LINC00383, LINC00384, LINC00390, LINC00392,
LINC00395, LINC00396, LINC00397, LINC00398, LINC00399, LINC00400, LINC00402, LINC00408, LINC00410, LINC00411, LINC00412, LINC00417, LINC00421, LINC00423, LINC00424, LINC00426, LINC00428, LINC00430, LINC00431, LINC00433, LINC00434, LINC00437, LINC00440, LINC00442, LINC00443,
LINC00445, LINC00446, LINC00448, LINC00449, LINC00452, LINC00454, LINC00456, LINC00457, LINC00458, LINC00460, LINC00462, LINC00463, LINC00539, LINC00540, LINC00543, LINC00544, LINC00545, LINC00547, LINC00548, LINC00550, LINC00552, LINC00554, LINC00557, LINC00558, LINC00559,
LINC00560, LINC00562, LINC00563, LINC00564, LINC00566, LINC00567, LINC00571, LINC00572, LINC00598, LINC00621, LINC00676, LINC01038, LINC01039, LINC01040, LINC01043, LINC01044, LINC01046, LINC01047, LINC01048, LINC01049, LINC01050, LINC01052, LINC01053, LINC01054, LINC01055,
LINC01058, LINC01065, LINC01068, LINC01069, LINC01070, LINC01072, LINC01075, LINC01078, LINC01080, LINC01198, LINC01232, LINC01309, LINC02333, LINC02337, LINC02338, LINC02339, LINC02341, LMO7, LMO7-AS1, LMO7DN, LMO7DN-IT1, LNX2, LOC100129307, LOC100288208, LOC100506016,
LOC101060553, LOC101927248, LOC101927284, LOC101927437, LOC101928697, LOC101928730, LOC101928841, LOC101929140, LOC101929259, LOC101929657, LOC102723345, LOC102723968, LOC105370203, LOC105370306, LOC105370333, LPAR6, LRCH1, LRRC63, LRTM3, MAB21L1, MBNL2, MCF2L, MCF2L-AS1, MED4, MED4-AS1,
MEDAG, METTL21C, METTL21EP, MICOS10P1, MICU2, MIPEP, MIPEPP3, MIR1267, MIR1297, MIR15A, MIR16-1, MIR17, MIR17HG, MIR18A, MIR19A, MIR19B1, MIR20A, MIR2276, MIR2681, MIR3168, MIR3169, MIR3170, MIR320D1, MIR3613, MIR3665,
MIR4305, MIR4306, MIR4499, MIR4500, MIR4500HG, MIR4501, MIR4502, MIR4703, MIR4704, MIR4705, MIR5006, MIR5007, MIR548AR, MIR548AS, MIR548X2, MIR5693, MIR621, MIR622, MIR623, MIR759, MIR8073, MIR8075, MIR8079, MIR92A1, MLNR,
MPHOSPH8, MRPL57, MRPS31, MRPS31P5, MTIF3, MTMR6, MTRF1, MTUS2, MTUS2-AS1, MYCBP2, MYCBP2-AS1, MYO16, MYO16-AS1, MZT1, N4BP2L1, N4BP2L2, N4BP2L2-IT2, NAA16, NALCN, NALCN-AS1, NALF1, NALF1-IT1, NAXD, NBEA, NDFIP2,
NDFIP2-AS1, NEK3, NEK5, NHLRC3, NRAD1, NUDT15, NUFIP1, NUP58, OBI1, OBI1-AS1, OLFM4, OR7E156P, OR7E37P, OXGR1, PABPC3, PAN3, PAN3-AS1, PARP4, PCCA, PCCA-AS1, PCDH17, PCDH20, PCDH8, PCDH9, PCDH9-AS2,
PCDH9-AS3, PCDH9-AS4, PCID2, PCOTH, PDS5B, PDX1, PHF11, PIBF1, PLUT, POGLUT2, POLR1D, POMP, POSTN, POU4F1, PRECSIT, PROSER1, PROZ, PRR20A, PRR20B, PRR20C, PRR20D, PRR20E, PSPC1, RAB20, RAP2A,
RASA3, RASL11A, RB1, RB1-DT, RBM26, RBM26-AS1, RCBTB1, RCBTB2, RFC3, RFXAP, RGCC, RNASEH2B, RNASEH2B-AS1, RNF113B, RNF17, RNF6, RPL21, RPL21P28, RUBCNL, RXFP2, SACS, SACS-AS1, SAP18, SCEL, SCEL-AS1,
SERP2, SERPINE3, SERTM1, SETDB2, SETDB2-PHF11, SGCG, SHISA2, SIAH3, SKA3, SLAIN1, SLC10A2, SLC15A1, SLC25A15, SLC25A30, SLC25A30-AS1, SLC46A3, SLC7A1, SLC9D1, SLITRK1, SLITRK5, SLITRK6, SMAD9, SMIM2, SMIM2-AS1, SMIM2-IT1,
SNORA107, SNORA27, SNORA31, SNORA31B, SNORD102, SNORD13G, SNORD31B, SOHLH2, SOX1, SOX1-OT, SOX21, SOX21-AS1, SPACA7, SPART, SPART-AS1, SPATA13, SPATA13-AS1, SPRY2, SPRYD7, ST13P4, STARD13, STARD13-AS, STK24, STOML3, SUCLA2,
SUGT1, SUGT1P3, SUPT20H, SWINGN, TBC1D4, TDRD3, TEX26, TEX26-AS1, TEX29, TEX30, TFDP1, TGDS, THSD1, TM9SF2, TMEM255B, TMEM272, TMTC4, TNFRSF19, TNFSF11, TNFSF13B, TPP2, TPT1, TPT1-AS1, TPTE2, TPTE2-AS1,
TPTE2P1, TPTE2P3, TPTE2P5, TPTE2P6, TRIM13, TRPC4, TSC22D1, TSC22D1-AS1, TUBA3C, TUBGCP3, TUSC8, UBAC2, UBAC2-AS1, UBL3, UCHL3, UFM1, UGGT2, UPF3A, URAD, USP12, USP12-AS1, USP12-AS2, USPL1, UTP14C, VPS36,
VWA8, VWA8-AS1, WASF3, WBP4, WDFY2, XPO4, ZAR1L, ZC3H13, ZDHHC20, ZIC2, ZIC5, ZMYM2, ZMYM5
